Organism: Homo sapiens
Source: Human Phenotype Ontology gene annotations

Genes with this phenotype in their diseases (218):
- DHPS: neurodevelopmental disorder with seizures and speech and walking impairment (OMIM:618480, 1/5)
- SETD5: intellectual disability-facial dysmorphism syndrome due to SETD5 haploinsufficiency (OMIM:615761)
- ATP6V0A2: Wrinkly skin syndrome (ORPHA:2834, very frequent); wrinkly skin syndrome (OMIM:278250); Autosomal recessive cutis laxa type 2, classic type (ORPHA:357074, very frequent)
- COG1: COG1-congenital disorder of glycosylation (OMIM:611209, 1/2); COG1-CDG (ORPHA:263508, frequent)
- FOXG1: FOXG1 syndrome due to 14q12 microdeletion (ORPHA:261144, frequent)
- KDM6B: neurodevelopmental disorder with coarse facies and mild distal skeletal abnormalities (OMIM:618505, 1/1)
- SRRM2: intellectual developmental disorder, autosomal dominant 72 (OMIM:620439, 6/22)
- EBF3: hypotonia, ataxia, and delayed development syndrome (OMIM:617330, 2/10); Distal deletion 10q syndrome (ORPHA:96148, occasional)
- FAR1: Fatty acyl-CoA reductase 1 deficiency (ORPHA:438178, occasional)
- MDGA2: developmental and epileptic encephalopathy 122 (OMIM:621608, 1/8)
- SYT1: infantile hypotonia-oculomotor anomalies-hyperkinetic movements-developmental delay syndrome (OMIM:618218); Infantile hypotonia-oculomotor anomalies-hyperkinetic movements-developmental delay syndrome (ORPHA:522077, occasional)
- WBP4: NEURODEVELOPMENTAL DISORDER WITH HYPOTONIA, FEEDING DIFFICULTIES, FACIAL DYSMORPHISM, AND BRAIN ABNORMALITIES (OMIM:620852, 1/9)
- CNTNAP2: cortical dysplasia-focal epilepsy syndrome (OMIM:610042, 1/8)
- CSNK2B: Poirier-Bienvenu neurodevelopmental syndrome (OMIM:618732, 1/2)
- PACS1: Schuurs-Hoeijmakers syndrome (OMIM:615009); Schuurs-Hoeijmakers syndrome (ORPHA:329224, occasional)
- CD96: C syndrome (ORPHA:1308, very frequent)
- EBP: MEND syndrome (OMIM:300960, 1/1)
- PIGU (phosphatidylinositol glycan anchor biosynthesis class U): glycosylphosphatidylinositol biosynthesis defect 21 (OMIM:618590, 5/5)
- EMILIN1: arterial tortuosity-bone fragility syndrome (OMIM:620908, 3/6)
- PPP1CB: Noonan syndrome-like disorder with loose anagen hair 2 (OMIM:617506, 1/8)
- ATP6V1A (ATPase H+ transporting V1 subunit A): Autosomal recessive cutis laxa type 2, classic type (ORPHA:357074, very frequent)
- IRX5: craniofacial dysplasia - osteopenia syndrome (OMIM:611174, 7/7)
- FLCN: Potocki-Lupski syndrome (OMIM:610883)
- RAP1B: thrombocytopenia 11 with multiple congenital anomalies and dysmorphic facies (OMIM:620654, 1/5)
- DDX6: intellectual developmental disorder with impaired language and dysmorphic facies (OMIM:618653, 1/4)
- FLNA: intestinal pseudoobstruction, neuronal, chronic idiopathic, X-linked (OMIM:300048)
- TASP1: Suleiman-El-Hattab syndrome (OMIM:618950, 3/4)
- FEM1B: neurodevelopmental disorder with behavioral, ear, and skeletal abnormalities (OMIM:621263, 1/5)
- FBXO11: intellectual developmental disorder with dysmorphic facies and behavioral abnormalities (OMIM:618089, 1/20)
- PLAA: PLAA-associated neurodevelopmental disorder (ORPHA:521426, frequent); neurodevelopmental disorder with progressive microcephaly, spasticity, and brain anomalies (OMIM:617527, 1/7)
- CASK: syndromic X-linked intellectual disability Najm type (OMIM:300749, 1/5)
- WDR37: neurooculocardiogenitourinary syndrome (OMIM:618652, 4/4)
- ADAMTSL2: geleophysic dysplasia 1 (OMIM:231050)
- GJA5: chromosome 1q21.1 deletion syndrome (OMIM:612474, 1/21)
- UGDH: developmental and epileptic encephalopathy, 84 (OMIM:618792, 7/30)
- IGF1R (insulin like growth factor 1 receptor): Growth delay due to insulin-like growth factor I resistance (ORPHA:73273, frequent); growth delay due to insulin-like growth factor I resistance (OMIM:270450)
- PGM2L1: neurodevelopmental disorder with hypotonia, dysmorphic facies, and skin abnormalities (OMIM:620191, 1/4)
- NOTCH3: lateral meningocele syndrome (OMIM:130720); Lateral meningocele syndrome (ORPHA:2789, frequent)
- DOT1L: Nil-Deshwar neurodevelopmental syndrome (OMIM:621265, 1/9)
- SLC45A1: intellectual developmental disorder with neuropsychiatric features (OMIM:617532)
- THSD1: lymphatic malformation 13 (OMIM:620244, 2/5)
- PUF60: 8q24.3 microdeletion syndrome (ORPHA:508488, frequent)
- MAN1B1: MAN1B1-CDG (ORPHA:397941, occasional); Rafiq syndrome (OMIM:614202)
- SMS: intellectual developmental disorder, X-linked, syndromic, Snyder-Robinson type (OMIM:309583, 2/2); X-linked intellectual disability, Snyder type (ORPHA:3063, occasional)
- ZNF292: intellectual developmental disorder, autosomal dominant 64 (OMIM:619188, 1/15)
- ATG7: spinocerebellar ataxia, autosomal recessive 31 (OMIM:619422, 1/12)
- DONSON: Meier-Gorlin syndrome 10 (OMIM:621528, 1/1)
- AP3D1: Hermansky-Pudlak syndrome 10 (OMIM:617050, 1/1)
- MYOD1: myopathy, congenital, with diaphragmatic defects, respiratory insufficiency, and dysmorphic facies (OMIM:618975, 1/1)
- ALG9: ALG9-CDG (ORPHA:79328, occasional); Gillessen-Kaesbach-Nishimura syndrome (OMIM:263210, 10/10)
- BCL11A: 2p15p16.1 microdeletion syndrome (ORPHA:261349, very frequent)
- NUP107: Galloway-Mowat syndrome 7 (OMIM:618348, 4/5); nephrotic syndrome, type 11 (OMIM:616730)
- HNRNPC: intellectual developmental disorder, autosomal dominant 74 (OMIM:620688, 6/13)
- ATP6V1E1: Autosomal recessive cutis laxa type 2, classic type (ORPHA:357074, very frequent)
- ZBTB18 (zinc finger and BTB domain containing 18): Distal deletion 1q syndrome (ORPHA:36367, very frequent); intellectual developmental disorder, autosomal dominant 22 (OMIM:612337)
- GOLGA2: developmental delay with hypotonia, myopathy, and brain abnormalities (OMIM:620240, 1/1)
- TBL1XR1 (TBL1X/Y related 1): Pierpont syndrome (OMIM:602342, 6/6); Pierpont syndrome (ORPHA:487825, frequent)
- ZPR1: growth restriction, hypoplastic kidneys, alopecia, and distinctive facies (OMIM:619321, 4/4)
- HOXB1: facial paresis, hereditary congenital, 3 (OMIM:614744, 2/2)
- PAX3 (paired box 3): Waardenburg syndrome type 1 (OMIM:193500)
- DIS3L2: Perlman syndrome (ORPHA:2849, very frequent)
- ACER3: alkaline ceramidase 3 deficiency (OMIM:617762, 2/2)
- POLR3GL: short stature, oligodontia, dysmorphic facies, and motor delay (OMIM:619234, 2/3)
- TTI1: neurodevelopmental disorder with microcephaly and movement abnormalities (OMIM:620445, 3/11)
- STEEP1 (STING1 ER exit protein 1): intellectual developmental disorder, X-linked 107 (OMIM:301013, 2/6)
- UGGT1 (UDP-glucose glycoprotein glucosyltransferase 1): Congenital disorder of glycosylation, type IICC (OMIM:621381, 4/4)
- WDR35: cranioectodermal dysplasia 2 (OMIM:613610)
- MED12: blepharophimosis - intellectual disability syndrome, MKB type (OMIM:300895)
- ZC4H2: Wieacker-Wolff syndrome (OMIM:314580)
- KDM5B (lysine demethylase 5B): intellectual developmental disorder, autosomal recessive 65 (OMIM:618109, 1/3)
- MID1: X-linked Opitz G/BBB syndrome (OMIM:300000, 1/7)
- ZMIZ1: neurodevelopmental disorder with dysmorphic facies and distal skeletal anomalies (OMIM:618659)
- TRRAP: developmental delay with or without dysmorphic facies and autism (OMIM:618454)
- ATXN7L3: Harel-Tora neurodevelopmental syndrome (OMIM:621377, 2/9)
- THUMPD1: neurodevelopmental disorder with speech delay and variable ocular anomalies (OMIM:619989)
- DYRK1A: DYRK1A-related intellectual disability syndrome (OMIM:614104, 6/12)
- CEP295: Seckel syndrome 11 (OMIM:620767, 4/4)
- CDC42: Takenouchi-Kosaki syndrome (OMIM:616737); Takenouchi-Kosaki syndrome (ORPHA:487796, occasional)
- RPL10: X-linked intellectual disability-cerebellar hypoplasia-spondylo-epiphyseal dysplasia syndrome (ORPHA:459070, occasional); intellectual developmental disorder, X-linked, syndromic 35 (OMIM:300998, 3/4)
- DHX9: intellectual developmental disorder, autosomal dominant 75 (OMIM:620988, 1/1)
- H3-3A: Bryant-Li-Bhoj neurodevelopmental syndrome 1 (OMIM:619720, 1/33)
- FLI1: Jacobsen syndrome (ORPHA:2308, frequent)
- SMPD4: neurodevelopmental disorder with microcephaly, arthrogryposis, and structural brain anomalies (OMIM:618622, 1/21)
- TCP1: intellectual developmental disorder with polymicrogyria and seizures (OMIM:621021, 1/1)
- RECQL: RECON progeroid syndrome (OMIM:620370, 3/3)
- TPR: intellectual developmental disorder, autosomal recessive 79 (OMIM:620393, 1/2)
- SEC23A: craniolenticulosutural dysplasia (OMIM:607812, 4/4); Craniolenticulosutural dysplasia (ORPHA:50814, very frequent)
- ABL1: congenital heart defects and skeletal malformations syndrome (OMIM:617602, 1/6)
- PTBP1: STAD syndrome (OMIM:621495, 2/26)
- PKDCC: rhizomelic limb shortening with dysmorphic features (OMIM:618821, 1/2)
- SLC25A24: Fontaine progeroid syndrome (OMIM:612289)
- ADSL: adenylosuccinate lyase deficiency (OMIM:103050); Adenylosuccinate lyase deficiency (ORPHA:46, very frequent)
- RERE: neurodevelopmental disorder with or without anomalies of the brain, eye, or heart (OMIM:616975, 1/10)
- COL3A1: polymicrogyria with or without vascular-type Ehlers-Danlos syndrome (OMIM:618343, 1/1)
- USP9X: intellectual developmental disorder, X-linked 99, syndromic, female-restricted (OMIM:300968)
- SON: ZTTK syndrome (ORPHA:500150, occasional)
- DHX30: neurodevelopmental disorder with severe motor impairment and absent language (OMIM:617804, 1/12)
- KIF7: acrocallosal syndrome (OMIM:200990, 1/59)
- SPTBN1: developmental delay, impaired speech, and behavioral abnormalities (OMIM:619475, 1/29)
- IFT140: Cranioectodermal dysplasia 5 (OMIM:621180, 1/2); short-rib thoracic dysplasia 9 with or without polydactyly (OMIM:266920, 1/1)
- DPM1: congenital disorder of glycosylation type 1E (OMIM:608799); DPM1-CDG (ORPHA:79322, occasional)
- EP300: Rubinstein-Taybi syndrome due to CREBBP mutations (OMIM:180849, 1/1)
- MED13: intellectual developmental disorder 61 (OMIM:618009)
- RTTN: Microcephalic cortical malformations-short stature due to RTTN deficiency (ORPHA:468631, occasional)
- PTPRF: breasts and/or nipples, aplasia or hypoplasia of, 2 (OMIM:616001, 2/3)
- TRAPPC9: intellectual developmental disorder, autosomal recessive 13 (OMIM:613192, 2/3)
- TMEM94: intellectual developmental disorder with cardiac defects and dysmorphic facies (OMIM:618316, 1/10)
- ELFN1: Dursun-Ozgul neurodevelopmental syndrome (OMIM:621344, 1/1)
- SMC3: Cornelia de Lange syndrome 3 (OMIM:610759, 10/15)
- COG7: COG7-congenital disorder of glycosylation (OMIM:608779)
- MAU2: Cornelia de Lange syndrome 7 (OMIM:621570, 10/19)
- PRDX1: methylmalonic aciduria and homocystinuria type cblC (OMIM:277400)
- CDK13: congenital heart defects, dysmorphic facial features, and intellectual developmental disorder (OMIM:617360, 1/7)
- PYCR2: PYCR2-related microcephaly-progressive leukoencephalopathy (ORPHA:481152, occasional); leukodystrophy, hypomyelinating, 10 (OMIM:616420)
- KMT2D: Kabuki syndrome 1 (OMIM:147920, 3/3)
- THOC6: THOC6-related developmental delay-microcephaly-facial dysmorphism syndrome (ORPHA:363444, frequent)
- REL: 2p15p16.1 microdeletion syndrome (ORPHA:261349, very frequent)
- GNE: sialuria (OMIM:269921); Sialuria (ORPHA:3166, very frequent)
- MAPK1: Distal 22q11.2 microdeletion syndrome (ORPHA:261330, very frequent)
- MTOR: macrocephaly-intellectual disability-neurodevelopmental disorder-small thorax syndrome (OMIM:616638)
- WDR19: cranioectodermal dysplasia 4 (OMIM:614378, 1/2)
- UNC13A: intellectual developmental disorder with seizures and dysmorphic facies (OMIM:621457, 1/1)
- AP3B1: Hermansky-Pudlak syndrome 2 (OMIM:608233)
- PIGN: Multiple congenital anomalies-hypotonia-seizures syndrome (ORPHA:280633, occasional)
- ANKRD11: 16q24.3 microdeletion syndrome (ORPHA:261250, frequent)
- MMACHC (metabolism of cobalamin associated C): Methylmalonic acidemia with homocystinuria, type cblC (ORPHA:79282, very rare); methylmalonic aciduria and homocystinuria type cblC (OMIM:277400)
- CDH2: agenesis of corpus callosum, cardiac, ocular, and genital syndrome (OMIM:618929, 1/9)
- FBXL4: mitochondrial DNA depletion syndrome 13 (OMIM:615471, 10/70)
- SMG8 (SMG8 nonsense mediated mRNA decay factor): Alzahrani-Kuwahara syndrome (OMIM:619268, 1/9)
- PIK3CA (phosphatidylinositol-4,5-bisphosphate 3-kinase catalytic subunit alpha): megalencephaly-capillary malformation-polymicrogyria syndrome (OMIM:602501)
- SUMF1: Multiple sulfatase deficiency (ORPHA:585, frequent)
- TRIM8: focal segmental glomerulosclerosis and neurodevelopmental syndrome (OMIM:619428, 1/5)
- IFIH1 (interferon induced with helicase C domain 1): Singleton-Merten syndrome 1 (OMIM:182250, 7/7)
- PRIM1: primordial dwarfism-immunodeficiency-lipodystrophy syndrome (OMIM:620005, 1/5)
- NBN: Nijmegen breakage syndrome (OMIM:251260, 1/1)
- FASTKD5: (OMIM:621431, 1/3)
- MKS1: Meckel syndrome, type 1 (OMIM:249000, 1/1)
- DYM: Dyggve-Melchior-Clausen disease (OMIM:223800, 1/2)
- ZFX: intellectual developmental disorder, X-linked, syndromic 37 (OMIM:301118, 6/18)
- CDC42BPB: Chilton-Okur-Chung neurodevelopmental syndrome (OMIM:619841, 1/14)
- HNRNPU: 1q44 microdeletion syndrome (ORPHA:238769, frequent)
- TAF4: intellectual developmental disorder, autosomal dominant 73 (OMIM:620450, 1/1)
- HIVEP2: intellectual developmental disorder, autosomal dominant 43 (OMIM:616977, 1/6)
- RNU4-2: neurodevelopmental disorder with hypotonia, brain anomalies, distinctive facies, and absent language (OMIM:620851, 2/50)
- KDM5A: El Hayek-Chahrour neurodevelopmental disorder (OMIM:620820, 1/9)
- GAD1: developmental and epileptic encephalopathy 89 (OMIM:619124, 1/11)
- ZNF148: global developmental delay, absent or hypoplastic corpus callosum, and dysmorphic facies (OMIM:617260, 1/4)
- PAN2: developmental delay with variable cardiac and renal congenital anomalies and dysmorphic facies (OMIM:621384, 1/1)
- H4C5: Tessadori-Van Haaften neurodevelopmental syndrome 3 (OMIM:619950, 1/17)
- ORC4: Meier-Gorlin syndrome 2 (OMIM:613800)
- ATP9A: neurodevelopmental disorder with poor growth and behavioral abnormalities (OMIM:620242, 3/3)
- ZNF699: DEGCAGS syndrome (OMIM:619488, 3/13)
- POLR3A: Wiedemann-Rautenstrauch syndrome (OMIM:264090, 1/3)
- AASS: Hyperlysinemia (ORPHA:2203, occasional)
- LEMD2: Marbach-Rustad progeroid syndrome (OMIM:619322, 1/2)
- SATB2: chromosome 2q32-q33 deletion syndrome (OMIM:612313); SATB2-associated syndrome due to a pathogenic variant (ORPHA:576283, frequent)
- MSL2: Karayol-Borroto-Haghshenas neurodevelopmental syndrome (OMIM:620985, 1/1)
- EXOSC1: pontocerebellar hypoplasia, type 1F (OMIM:619304, 1/1)
- TBX1: 22q11.2 duplication syndrome (ORPHA:1727, occasional)
- CERT1: intellectual disability, autosomal dominant 34 (OMIM:616351, 1/3)
- BCR: Distal 22q11.2 microdeletion syndrome (ORPHA:261330, very frequent)
- NSUN2: intellectual developmental disorder, autosomal recessive 5 (OMIM:611091)
- CDK10: Al Kaissi syndrome (OMIM:617694, 4/9)
- RAI1: PMP22-RAI1 contiguous gene duplication syndrome (ORPHA:477817, occasional); Potocki-Lupski syndrome (OMIM:610883)
- AHDC1 (AT-hook DNA binding motif containing 1): AHDC1-related intellectual disability - obstructive sleep apnea - mild dysmorphism syndrome (OMIM:615829, 5/14)
- PIGB: developmental and epileptic encephalopathy, 80 (OMIM:618580, 2/14)
- TRIP12: Clark-Baraitser syndrome (OMIM:617752, 2/8)
- CLIC2: X-linked intellectual disability-cardiomegaly-congestive heart failure syndrome (ORPHA:324410, occasional)
- TMEM147: neurodevelopmental disorder with facial dysmorphism, absent language, and pseudo-pelger-huet anomaly (OMIM:620075, 9/22)
- UNC80: hypotonia, infantile, with psychomotor retardation and characteristic facies 2 (OMIM:616801)
- BBS2 (Bardet-Biedl syndrome 2): Bardet-Biedl syndrome 2 (OMIM:615981, 1/4)
- GJA8: chromosome 1q21.1 deletion syndrome (OMIM:612474, 1/21)
- AFF3: KINSSHIP syndrome (OMIM:619297, 3/17)
- ESAM: neurodevelopmental disorder with intracranial hemorrhage, seizures, and spasticity (OMIM:620371, 3/3)
- XPO1: 2p15p16.1 microdeletion syndrome (ORPHA:261349, very frequent)
- KDM6A: Kabuki syndrome 1 (OMIM:147920, 3/3)
- SMC1A: Cornelia de Lange syndrome 2 (OMIM:300590); developmental and epileptic encephalopathy, 85, with or without midline brain defects (OMIM:301044, 4/11)
- FRA10AC1: neurodevelopmental disorder with growth retardation, dysmorphic facies, and corpus callosum abnormalities (OMIM:620113, 1/5)
- STAG2: Mullegama-Klein-Martinez syndrome (OMIM:301022)
- KIF26A: cortical dysplasia, complex, with other brain malformations 11 (OMIM:620156, 1/4)
- JARID2 (jumonji and AT-rich interaction domain containing 2): developmental delay with variable intellectual disability and dysmorphic facies (OMIM:620098, 1/16)
- FBN1: geleophysic dysplasia 2 (OMIM:614185)
- ASH1L: intellectual developmental disorder, autosomal dominant 52 (OMIM:617796, 1/5)
- TGFB3: Rienhoff syndrome (OMIM:615582, 1/1)
- TRPS1 (transcriptional repressor GATA binding 1): trichorhinophalangeal syndrome, type III (OMIM:190351, 2/2)
- CHD8: intellectual developmental disorder with autism and macrocephaly (OMIM:615032, 1/1)
- NIPBL: Cornelia de Lange syndrome 1 (OMIM:122470, 15/19)
- PIGQ: developmental and epileptic encephalopathy, 77 (OMIM:618548, 1/1)
- KIF15: 21q22.11q22.12 microdeletion syndrome (ORPHA:261323, occasional)
- CANT1 (calcium activated nucleotidase 1): Desbuquois dysplasia 1 (OMIM:251450, 4/7)
- PUS7 (pseudouridine synthase 7): intellectual developmental disorder with abnormal behavior, microcephaly, and short stature (OMIM:618342, 6/8)
- GTF3C3: neurodevelopmental disorder with dysmorphic facies, brain anomalies, and seizures (OMIM:621201, 1/13)
- RAP1GDS1: Alfadhel syndrome (OMIM:620655, 3/3)
- EXOC2: neurodevelopmental disorder with dysmorphic facies and cerebellar hypoplasia (OMIM:619306, 1/3)
- MSL3: Basilicata-Akhtar syndrome (OMIM:301032, 4/16)
- SATB1: KOHLSCHUTTER-TONZ SYNDROME-LIKE (OMIM:619229, 2/25)
- SMARCA2: intellectual disability-sparse hair-brachydactyly syndrome (OMIM:601358, 1/3); Nicolaides-Baraitser syndrome (ORPHA:3051, very frequent)
- PPP2R3C: gonadal dysgenesis, dysmorphic facies, retinal dystrophy, and myopathy (OMIM:618419, 4/4)
- CRKL: Distal 22q11.2 microdeletion syndrome (ORPHA:261330, very frequent)
- QRICH1: Ververi-Brady syndrome 1 (OMIM:617982, 1/3)
- MARS2: combined oxidative phosphorylation defect type 25 (OMIM:616430, 1/2)
- ADNP: Helsmoortel-Van der Aa syndrome (ORPHA:404448, occasional); ADNP-related multiple congenital anomalies - intellectual disability - autism spectrum disorder (OMIM:615873)
- MEIS2: Cleft palate-congenital heart defect-intellectual disability syndrome due to 15q14 microdeletion (ORPHA:261190, frequent)
- CCBE1: Hennekam lymphangiectasia-lymphedema syndrome 1 (OMIM:235510)
- SIN3A (SIN3 transcription regulator family member A): chromosome 15q24 deletion syndrome (OMIM:613406, 2/11); 15q24 microdeletion syndrome (ORPHA:94065, frequent)
- MAF: Ayme-Gripp syndrome (OMIM:601088)
- UBE3B: oculocerebrofacial syndrome, Kaufman type (OMIM:244450); Oculocerebrofacial syndrome, Kaufman type (ORPHA:2707, frequent)
- ANKRD17: Chopra-Amiel-Gordon syndrome (OMIM:619504, 1/24)
- CREBBP: Rubinstein-Taybi syndrome due to CREBBP mutations (OMIM:180849, 1/1)
- SPOP: neurodevelopmental disorder with microcephaly and dysmorphic facies (OMIM:618828, 2/2)
- RAD21: Cornelia de Lange syndrome 4 (OMIM:614701, 2/3)
- RHOBTB2: developmental and epileptic encephalopathy, 64 (OMIM:618004, 1/10)
- CTNNB1: Intellectual disability-eye abnormalities-microcephaly-peripheral spasticity syndrome (ORPHA:404473, occasional)
- NALCN: Congenital limbs-face contractures-hypotonia-developmental delay syndrome (ORPHA:562528, occasional); hypotonia, infantile, with psychomotor retardation and characteristic facies 1 (OMIM:615419)
- TUBGCP2: pachygyria, microcephaly, developmental delay, and dysmorphic facies, with or without seizures (OMIM:618737, 3/5)
- JKAMP (JNK1/MAPK8 associated membrane protein): neurodevelopmental disorder with seizures and impaired intellectual and language development (OMIM:621533, 1/1)
- KDM5C: intellectual developmental disorder, X-linked, syndromic, Claes-Jensen type (OMIM:300534, 1/20)
- MAB21L1: cerebellar, ocular, craniofacial, and genital syndrome (OMIM:618479)

Phenotype: Smooth philtrum
Flat skin surface, with no ridge formation in the central region of the upper lip between the nasal base and upper vermilion border.
Identifier: HP:0000319
Synonyms: Decreased depth of philtrum; Flat philtrum; Indistinct philtrum; Philtrum, smooth; Shallow philtrum; Simple philtrum
Parent terms: is a Abnormality of the philtrum
